PMC4893630-srep27357-s3.xls-IP Up Regulated A2-Unnamed 8
Homo sapiens, Enrichr library Rummagene signatures

Study: PMC4893630
Set type: gene sets mined from supplementary tables of open-access papers
Resource: https://rummagene.com/

Labelled up (16):
- NEUROD4 (neuronal differentiation 4)
- A1CF (APOBEC1 complementation factor)
- UTRN (utrophin)
- SPR (sepiapterin reductase)
- KITLG (KIT ligand)
- SELP (selectin P)
- CYP2U1 (cytochrome P450 family 2 subfamily U member 1)
- TSC2 (TSC complex subunit 2)
- ADGRB1 (adhesion G protein-coupled receptor B1)
- PKD1L1 (polycystin 1 like 1, transient receptor potential channel interacting)
- HMCN1 (hemicentin 1)
- PPP5C (protein phosphatase 5 catalytic subunit)
- SLC11A2 (solute carrier family 11 member 2)
- HRH2 (histamine receptor H2)
- GJA4 (gap junction protein alpha 4)
- OPRK1 (opioid receptor kappa 1)
